Organism: Homo sapiens
Source: Probes & Drugs

Targets (4):
- CHRM1 (cholinergic receptor muscarinic 1): agonist; biochemical pActivity 5.31; cellular pActivity 5.01
- CHRM2 (cholinergic receptor muscarinic 2): agonist; biochemical pActivity 6.07; cellular pActivity 5.8
- CHRM3 (cholinergic receptor muscarinic 3): agonist; biochemical pActivity 5.59; cellular pActivity 5.59; drug target
- CHRM4 (cholinergic receptor muscarinic 4): agonist; biochemical pActivity 5.99; cellular pActivity 5.99

Compound: CEVIMELINE
